Cole-Carpenter Syndrome 2
Homo sapiens, Rat Genome Database disease ontology annotations

Identifier: DOID:9004736
Synonyms: CLCRP2; SEC24D-RELATED CONDITION; SEC24D-RELATED DISORDERS
Parent terms: is a Cole-Carpenter syndrome
Evidence codes: IAGP association of genotype and phenotype

Genes annotated directly (1):
- SEC24D (SEC24 homolog D, COPII component): IAGP from ClinVar; IAGP from OMIM; IAGP from ClinVar PMID:25683121; 3 more
